Organism: Canis lupus familiaris
Source: Gene Ontology annotations
Aspect: molecular function
Evidence codes: IBA biological aspect of ancestor; IEA electronic annotation

Genes annotated directly (3):
- RAB39B (RAB39B, member RAS oncogene family): enables, IBA; IEA
- RAB10 (RAB10, member RAS oncogene family): enables, IBA; IEA
- RAB3A (RAB3A, member RAS oncogene family): enables, IBA; IEA

Genes annotated directly: enables, IEA (5):
RAB11A, RAB25, RAB27A, RAB6A, RAB6B

GO term: myosin V binding
Binding to a class V myosin; myosin V is a dimeric molecule involved in intracellular transport.
Identifier: GO:0031489
Parent terms: is a myosin binding
